IRAK1 recruits IKK complex
Rattus norvegicus, Reactome, Enrichment Map gene sets

Identifier: 10185805
Note: members projected from human orthologs

Genes (8):
- Ikbkb (inhibitor of nuclear factor kappa B kinase subunit beta)
- Peli1 (pellino E3 ubiquitin protein ligase 1)
- Irak1 (interleukin-1 receptor-associated kinase 1)
- Peli3 (pellino E3 ubiquitin protein ligase family member 3)
- Traf6 (TNF receptor associated factor 6)
- Chuk (component of inhibitor of nuclear factor kappa B kinase complex)
- Ikbkg (inhibitor of nuclear factor kappa B kinase regulatory subunit gamma)
- Peli2 (pellino E3 ubiquitin protein ligase family member 2)
